Organism: Homo sapiens
Source: GTRD 20.06 (part 2 of 6)
Method: at least one ChIP-seq meta-cluster of the factor in the promoter, -1000 to +100 bp from the transcription start site

Bound genes, continued:
CCT6P1, CCT7, CCT7P2, CCT8, CCZ1B, CCZ1P1, CD101-AS1, CD109, CD109-AS1, CD151, CD164, CD180, CD200R1L, CD24, CD274, CD276, CD2AP, CD2BP2, CD300E, CD302, CD320, CD33, CD4, CD44, CD44-DT,
CD46, CD46P1, CD55, CD58, CD59, CD63, CD63-AS1, CD72, CD74, CD82, CD83, CD86, CD8A, CD9, CD99, CD99L2, CD99P1, CDADC1, CDAN1, CDC123, CDC14A, CDC14B, CDC16, CDC20, CDC20-DT,
CDC23, CDC25A, CDC25B, CDC25C, CDC26, CDC27, CDC37, CDC37L1, CDC37L1-DT, CDC40, CDC42, CDC42BPA, CDC42BPB, CDC42EP1, CDC42EP3, CDC42EP4, CDC42EP5, CDC42SE1, CDC50A, CDC50B, CDC5L, CDC6, CDC73, CDCA2, CDCA3,
CDCA4, CDCA7, CDCA7L, CDCP1, CDCP2, CDH1, CDH10, CDH11, CDH12, CDH13, CDH13-AS2, CDH15, CDH17, CDH18, CDH2, CDH20, CDH22, CDH24, CDH26, CDH5, CDH8, CDH9, CDHR1, CDHR3, CDHR5,
CDIN1, CDIP1, CDIPT, CDIPTOSP, CDK1, CDK11B, CDK12, CDK13, CDK14, CDK15, CDK16, CDK17, CDK18, CDK19, CDK2, CDK20, CDK3, CDK4, CDK5, CDK5RAP1, CDK5RAP2, CDK5RAP3, CDK6, CDK6-AS1, CDK7,
CDK8, CDK9, CDKL1, CDKL3, CDKL5, CDKN1A, CDKN1B, CDKN1C, CDKN2AIP, CDKN2B, CDKN2B-AS1, CDKN2C, CDNF, CDON, CDPF1, CDR2, CDR2-DT, CDR2L, CDRT15P3, CDRT4, CDS1, CDS2, CDT1, CDV3, CDX1,
CDX2, CDYL, CDYL-AS1, CEACAM1, CEACAM16-AS1, CEACAM18, CEACAM19, CEACAM21, CEACAM22P, CEACAM7, CEACAMP10, CEBPA, CEBPA-DT, CEBPB-AS1, CEBPG, CEBPZ, CECR2, CECR3, CELA2A, CELF1, CELF3, CELSR1, CEMIP, CEMIP2, CENATAC,
CENPA, CENPBD1P, CENPC, CENPE, CENPF, CENPH, CENPI, CENPK, CENPL, CENPM, CENPO, CENPP, CENPQ, CENPS, CENPS-CORT, CENPT, CENPU, CENPV, CENPW, CEP104, CEP112, CEP120, CEP126, CEP128, CEP131,
CEP135, CEP15, CEP152, CEP164, CEP164P1, CEP170, CEP170B, CEP19, CEP192, CEP192P1, CEP20, CEP250, CEP295, CEP350, CEP41, CEP43, CEP44, CEP55, CEP57, CEP57L1, CEP63, CEP68, CEP70, CEP76, CEP78,
CEP83, CEP85, CEP89, CEP95, CEP97, CEPT1, CER1, CERKL, CERS2, CERS4, CERS5, CERT1, CES1, CES2, CETN3, CETN3-AS1, CFAP119, CFAP184, CFAP20, CFAP20DC-AS1, CFAP210, CFAP221, CFAP251, CFAP276, CFAP298,
CFAP298-TCP10L, CFAP299, CFAP36, CFAP410, CFAP43, CFAP44, CFAP45, CFAP52, CFAP53, CFAP57, CFAP58, CFAP58-DT, CFAP61, CFAP65, CFAP65-AS1, CFAP68, CFAP69, CFAP70, CFAP74, CFAP95, CFAP95-DT, CFAP96, CFAP97, CFAP99, CFDP1,
CFHR5, CFL1, CFL1P1, CFL2, CFLAR, CFLAR-AS1, CFTR, CFTR-AS1, CGAS, CGB7, CGGBP1, CGN, CGRRF1, CHAC1, CHAC2, CHAMP1, CHCHD1, CHCHD10, CHCHD2, CHCHD2P1, CHCHD3, CHCHD5, CHCHD6, CHCHD7, CHCT1,
CHD1, CHD1L, CHD2, CHD3, CHD6, CHD7, CHD8, CHD9, CHD9NB, CHDH, CHEK1, CHEK2, CHERP, CHFR, CHI3L1, CHI3L2, CHIAP2, CHIC2, CHID1, CHIT1, CHKB, CHKB-CPT1B, CHKB-DT, CHL1, CHL1-AS1,
CHM, CHML, CHMP1A, CHMP1AP1, CHMP1B, CHMP2A, CHMP3, CHMP4A, CHMP4B, CHMP4C, CHMP6, CHMP7, CHN1, CHN2, CHORDC1, CHP1, CHPF, CHPF2, CHPT1, CHRAC1, CHRM1, CHRM1-AS1, CHRM3, CHRM3-AS1, CHRM3-AS2,
CHRNA5, CHRNA7, CHRNB2, CHRNB4, CHROMR, CHST10, CHST12, CHST15, CHST4, CHST7, CHST9, CHSY1, CHTF18, CHTOP, CHUK, CHURC1, CHURC1-FNTB, CIAO1, CIAO2A, CIAO2B, CIAO3, CIAPIN1, CIART, CIB1, CIB2,
CIB4, CIBAR1, CIDEC, CIDECP1, CIITA, CILK1, CILP, CIMAP1B, CIMIP2C, CIMIP5, CIMIP6, CINP, CIP2A, CIPC, CIRBP, CIROP, CIRSR, CISD1, CISD2, CISD3, CISH, CISTR, CIT, CITED2, CIZ1,
CKAP2, CKAP2-DT, CKAP2L, CKAP4, CKAP5, CKB, CKLF, CKLF-CMTM1, CKMT2-AS1, CKS1B, CLASP1, CLASP2, CLASRP, CLBA1, CLCA1, CLCA2, CLCC1, CLCF1, CLCN2, CLCN3, CLCN4, CLCN5, CLCN6, CLCNKB, CLDN1,
CLDN10, CLDN11, CLDN12, CLDN14, CLDN14-AS1, CLDN15, CLDN16, CLDN18, CLDN2, CLDN22, CLDN23, CLDN3, CLDN4, CLDN5, CLDN6, CLDN7, CLDND1, CLDND1-AS1, CLEC12B, CLEC16A, CLEC2D, CLGN, CLHC1, CLIC1, CLIC3,
CLIC4, CLIC5, CLINT1, CLIP1, CLIP2, CLIP4, CLK1, CLK2, CLK3, CLK4, CLMAT3, CLN5, CLN8, CLN8-AS1, CLNK, CLNS1A, CLOCK, CLP1, CLPB, CLPS, CLPTM1, CLPX, CLRN1, CLSPN, CLSTN2,
CLSTN2-AS1, CLTA, CLTB, CLTC, CLTRN, CLU, CLUH, CLUHP3, CLUL1, CLVS1, CLVS2, CLYBL, CMBL, CMC1, CMC2, CMC4, CMPK1, CMPK2, CMTM3, CMTM4, CMTM6, CMTM8, CMTR1, CMTR2, CNBD2,
CNBP, CNDP2, CNEP1R1, CNGA1, CNGA4, CNIH1, CNIH2, CNIH3, CNIH4, CNKSR1, CNKSR2, CNKSR3, CNN1, CNN2, CNN3, CNNM3, CNNM4, CNOT1, CNOT10, CNOT12, CNOT2, CNOT4, CNOT6, CNOT6L, CNOT7,
CNOT8, CNOT9, CNP, CNPPD1, CNPY2, CNPY3, CNR1, CNST, CNTD1, CNTN1, CNTN4, CNTNAP2, CNTRL, CNTROB, COA1, COA3, COA4, COA6, COA6-AS1, COA7, COA8, COASY, COBL, COBLL1, COCH,
COG1, COG2, COG3, COG4, COG5, COG6, COG8, COIL, COL11A2, COL12A1, COL13A1, COL14A1, COL15A1, COL17A1, COL1A2, COL21A1, COL25A1, COL26A1, COL27A1, COL3A1, COL4A2, COL4A2-AS1, COL4A3, COL4A4, COL4A5,
COL4A6, COL6A1, COL6A4P1, COL9A2, COL9A3, COLCA1, COLEC10, COLEC11, COLGALT2, COLQ, COMMD1, COMMD10, COMMD2, COMMD4, COMMD5, COMMD6, COMMD7, COMMD8, COMMD9, COMT, COMTD1, COP1, COPA, COPB1, COPB2,
COPB2-DT, COPE, COPG1, COPG2, COPS2, COPS3, COPS4, COPS5, COPS6, COPS7A, COPS7B, COPS8, COPS8-DT, COPS9, COPZ1, COPZ2, COQ10A, COQ10B, COQ2, COQ3, COQ4, COQ5, COQ6, COQ7-DT, COQ8A,
COQ8B, COQ9, CORIN-AS1, CORO1C, CORO2A, CORO2B, CORO6, CORO7, COTL1, COX10, COX11, COX14, COX15, COX16, COX17, COX18, COX19, COX20, COX4I1, COX5A, COX5B, COX6A1, COX6C, COX6CP7, COX7A2,
COX7A2L, COX7C, COX8A, COX8CP1, COXFA4, COXFA4L3, CP, CPA1, CPA2, CPA6, CPAMD8, CPAP, CPB1, CPB2-AS1, CPD, CPE, CPEB1, CPEB2, CPEB2-DT, CPEB3, CPEB4, CPED1, CPLANE1, CPLX1, CPLX4,
CPNE1, CPNE2, CPNE3, CPNE4, CPNE6, CPNE7, CPNE8, CPOX, CPPED1, CPQ, CPSF1, CPSF3, CPSF4, CPSF4L, CPSF6, CPT1A, CPT1B, CPT2, CPVL, CPXM1, CPZ, CR1L, CR2, CRABP2, CRACD,
CRACDL, CRACR2A, CRACR2B, CRADD, CRB1, CRBN, CRCP, CREB1, CREB3, CREB3L1, CREB3L3, CREB3L4, CREB5, CREBBP, CREBL2, CREBRF, CREBZF, CRELD1, CREM, CRHR2, CRIP1, CRIPT, CRIPTO, CRISP1, CRK,
CRKL, CRLF3, CRLS1, CRNKL1, CROCC, CROCCP2, CRPPA, CRPPA-AS1, CRTAM, CRTAP, CRTC1, CRTC2, CRTC3, CRTC3-AS1, CRX, CRY1, CRYAB, CRYBA2, CRYBG1, CRYBG2, CRYBG3, CRYGEP, CRYL1, CRYM, CRYZ,
CRYZL1, CRYZL2P, CRYZL2P-SEC16B, CS, CSDE1, CSE1L, CSE1L-DT, CSF1, CSF1R, CSF2, CSF3, CSF3R, CSGALNACT1, CSGALNACT1-AS1, CSGALNACT2-DT, CSK, CSKMT, CSMD1, CSMD2-AS1, CSNK1A1, CSNK1D, CSNK1E, CSNK1G1, CSNK1G2, CSNK1G3,
CSNK2A1, CSNK2A2, CSNK2B, CSPG4BP, CSPG4P13, CSPP1, CSRNP1, CSRNP2, CSRP1, CSRP1-AS1, CST13P, CST3, CST9, CSTA, CSTB, CSTF1, CSTF2, CSTF2T, CSTF3, CSTF3-DT, CSTPP1, CT62, CT69, CT70, CT75,
CTAGE7P, CTBP1, CTBP1-DT, CTBP2, CTBS, CTC1, CTCF, CTDNEP1, CTDSP1, CTDSP2, CTDSPL, CTDSPL2, CTF1, CTH, CTNNA1, CTNNA1-AS1, CTNNA2, CTNNAL1, CTNNB1, CTNNBIP1, CTNNBL1, CTNND1, CTNND2, CTNS, CTPS1,
CTPS2, CTR9, CTRB1, CTSA, CTSB, CTSC, CTSD, CTSE, CTSH, CTSK, CTSL, CTSO, CTSV, CTSZ, CTTN, CTU2, CTXN2, CUBN, CUEDC1, CUEDC2, CUL1, CUL2, CUL3, CUL4A, CUL4B,
CUL5, CUL9, CUTA, CUTC, CUX1, CUX2, CWC15, CWC22, CWC25, CWC27, CWF19L1, CXADR, CXCL1, CXCL12, CXCL16, CXCL17, CXCL2, CXCL3, CXCL5, CXCL8, CXCR4, CXCR6, CXorf38, CXorf58, CXXC1,
CXXC4, CXXC5, CXXC5-AS1, CYB561, CYB561D1, CYB561D2, CYB5A, CYB5B, CYB5D1, CYB5D2, CYB5R1, CYB5R2, CYB5R3, CYB5R4, CYBA, CYBB, CYBRD1, CYC1, CYCS, CYCSP52, CYFIP1, CYFIP2, CYGB, CYLD, CYLD-AS2,
CYMP, CYP11A1, CYP17A1, CYP1B1, CYP1B1-AS1, CYP20A1, CYP26A1, CYP26B1, CYP27A1, CYP27B1, CYP2B7P, CYP2C18, CYP2C8, CYP2E1, CYP2J2, CYP2R1, CYP2S1, CYP2U1, CYP2W1, CYP39A1, CYP3A137P, CYP3A43, CYP3A5, CYP3A51P, CYP4F11,
CYP4F12, CYP4F3, CYP4V2, CYP4X1, CYP51A1, CYP51A1-AS1, CYP8B1, CYREN, CYRIB, CYSRT1, CYSTM1, CYTH1, CYTH2, CYTH3, CYTIP, CYYR1-AS1, CZIB, CZIB-DT, D2HGDH, DAAM1, DAAM2, DAAM2-AS1, DAB1, DAB2, DAB2IP,
DACH1, DACT1, DACT2, DACT3, DACT3-AS1, DAD1, DAG1, DAGLA, DAGLB, DALRD3, DANCR, DANT2, DAOA, DAP, DAP3, DAPK1, DAPK2, DAPL1, DAPP1, DARS1, DARS1-AS1, DARS2, DAW1, DAXX, DAZAP1,
DAZAP2, DAZL, DBF4, DBF4B, DBI, DBIL5P, DBN1, DBNDD2, DBNL, DBP, DBR1, DBT, DBX2, DCAF11, DCAF12, DCAF13, DCAF17, DCAF5, DCAF6, DCAF7, DCAF8, DCAF8-DT, DCAKD, DCANP1, DCBLD1,
DCBLD2, DCC, DCDC1, DCDC2, DCHS2, DCK, DCLK1, DCLRE1A, DCLRE1B, DCLRE1C, DCP1A, DCP1B, DCP2, DCPH1, DCTD, DCTN1, DCTN3, DCTN4, DCTN5, DCTN6, DCTN6-DT, DCTPP1, DCUN1D2, DCUN1D4, DCUN1D5,
DCXR, DCXR-DT, DDAH1, DDAH2, DDB1, DDHD1, DDHD1-DT, DDHD2, DDIAS, DDIT3, DDIT4, DDIT4-AS1, DDIT4L-AS1, DDOST, DDR1, DDX1, DDX10, DDX11, DDX11-AS1, DDX17, DDX18, DDX18P2, DDX19A, DDX19A-DT, DDX19B,
DDX20, DDX21, DDX23, DDX24, DDX25, DDX27, DDX39A, DDX39B, DDX39B-AS1, DDX41, DDX42, DDX43P2, DDX46, DDX47, DDX49, DDX5, DDX50, DDX51, DDX52, DDX54, DDX55, DDX56, DDX59, DDX59-AS1, DDX6,
DDX60, DDX60L, DEAF1, DECR1, DECR2, DEDD, DEDD2, DEF6, DEF8, DEFA5, DEFB1, DEFB121, DEGS1, DEGS2, DEK, DELE1, DELEC1, DEMA1, DENND10, DENND11, DENND1A, DENND1B, DENND1C, DENND2B, DENND2C,
DENND2D, DENND3, DENND4A, DENND4B, DENND4C, DENND5A, DENND5B, DENND5B-AS1, DENND6A, DENND6A-DT, DENR, DEPDC1, DEPDC1-AS1, DEPDC1B, DEPDC4, DEPDC5, DEPDC7, DEPP1, DEPTOR, DERA, DERL1, DERL2, DESI1, DESI2, DET1,
DEUP1, DEXI, DFFA, DFFB, DGAT1, DGAT2, DGAT2-DT, DGCR8, DGKA, DGKD, DGKH, DGKI, DGKQ, DGLUCY, DGUOK, DGUOK-AS1, DHCR24, DHCR7, DHCR7-DT, DHDDS, DHDH, DHFR, DHFR2, DHH-AS1, DHODH,
DHPS, DHRS1, DHRS11, DHRS12, DHRS13, DHRS3, DHRS4-AS1, DHRS7, DHRS7B, DHTKD1, DHX16, DHX29, DHX30, DHX32, DHX33, DHX34, DHX35, DHX36, DHX37, DHX38, DHX40, DHX8, DHX9, DIABLO, DIAPH1,
DIAPH1-AS1, DIAPH2, DIAPH3, DICER1, DICER1-AS1, DIDO1, DIMT1P1, DIO1, DIO2, DIO3OS, DIP2A, DIP2B, DIP2C-AS1, DIPK1A, DIPK2A, DIPK2B, DIS3, DIS3L, DIS3L-AS1, DIS3L2, DISC1, DIXDC1, DKK1, DKK4, DKKL1,
DLAT, DLC1, DLD, DLEU2, DLG1, DLG2, DLG3, DLG4, DLG5, DLGAP1, DLGAP1-AS6, DLGAP4, DLGAP5, DLK2, DLL1, DLL3, DLL4, DLST, DLX1, DLX2, DLX2-DT, DLX4, DMAC2, DMAC2L, DMAP1,
DMBX1, DMD, DMKN, DMTF1, DMTF1-AS1, DMTN, DMXL1, DMXL2, DNA2, DNAAF1, DNAAF11, DNAAF19, DNAAF3, DNAAF3-AS1, DNAAF4, DNAAF4-CCPG1, DNAAF5, DNAAF6, DNAAF8, DNAH11, DNAH12, DNAH14, DNAH2, DNAH6, DNAH7,
DNAH9, DNAI1, DNAI4, DNAI7, DNAJA1, DNAJA1P2, DNAJA2, DNAJA2-DT, DNAJA3, DNAJB1, DNAJB11, DNAJB12, DNAJB14, DNAJB2, DNAJB4, DNAJB5, DNAJB5-DT, DNAJB6, DNAJC1, DNAJC10, DNAJC11, DNAJC12, DNAJC13, DNAJC14, DNAJC16,
DNAJC17, DNAJC19, DNAJC2, DNAJC21, DNAJC22, DNAJC24, DNAJC25, DNAJC25-GNG10, DNAJC28, DNAJC3, DNAJC3-DT, DNAJC30, DNAJC5, DNAJC7, DNAJC8, DNAJC9, DNAJC9-AS1, DNAL1, DNALI1, DNASE1, DNASE2, DNLZ, DNM1, DNM1L, DNM2,
DNM3, DNM3-IT1, DNMBP, DNMBP-AS1, DNMT1, DNMT3A, DNPEP, DNPEP-AS1, DNPH1, DNTTIP1, DNTTIP2, DOC2A, DOCK10, DOCK2, DOCK4, DOCK5, DOCK6, DOCK7, DOCK7-DT, DOCK8, DOCK9, DOHH, DOK1, DOK4, DOK7,
DOLK, DONSON, DOP1A, DOP1B, DORIP1, DOT1L, DPAGT1, DPCD, DPEP1, DPEP2NB, DPF2, DPF3, DPH1, DPH2, DPH3, DPH5, DPH5-DT, DPH6, DPH6-DT, DPH7, DPM1, DPM2, DPM3, DPP10, DPP10-AS1,
DPP3, DPP4, DPP7, DPP8, DPP9, DPPA2, DPPA2P1, DPPA3, DPY19L1, DPY19L2P3, DPY19L3, DPY19L3-DT, DPY19L4, DPY30, DPYD-AS2, DPYS, DPYSL2, DPYSL3, DR1, DRAM1, DRAM2, DRAP1, DRC10, DRC12, DRC2,
DRC3, DRC4, DRC8, DRC9, DRD4, DRG1, DRG1P2, DRG2, DROSHA, DSC2, DSCC1, DSE, DSG2, DSN1, DSP, DSP-AS1, DST, DSTN, DSTYK, DTD1, DTD2, DTHD1, DTL, DTNA, DTNB,
DTWD1, DTWD2, DTX3L, DTX4, DTYMK, DUBR, DUS1L, DUS2, DUS3L, DUS4L, DUSP10, DUSP11, DUSP12, DUSP14, DUSP16, DUSP18, DUSP19, DUSP2, DUSP21, DUSP22, DUSP23, DUSP28, DUSP3, DUSP4, DUSP5,
DUSP6, DUSP7, DUSP9, DUT, DUT-AS1, DUTP3, DUTP6, DVL2, DXO, DYDC2, DYM, DYNC1H1, DYNC1I2, DYNC1LI1, DYNC1LI2, DYNC1LI2-DT, DYNC2H1, DYNC2I1, DYNC2I2, DYNC2LI1, DYNLL1, DYNLL2, DYNLRB2, DYNLT1, DYNLT2,
DYNLT2B, DYRK1B, DYRK2, DYRK3, DYRK3-AS1, DZANK1, DZIP1L, DZIP3, E2F2, E2F3, E2F4, E2F5, E2F6, E2F7, E2F8, EAF2, EAPP, EARS2, EBAG9, EBF2, EBF4, EBLN3P, EBNA1BP2, EBP, EBPL,
ECD, ECE1, ECE2, ECH1, ECHDC1, ECHDC2, ECI1, ECI2-DT, ECM1, ECPAS, ECSIT, ECT2, ECT2L, EDAR, EDC3, EDC4, EDDM3B, EDEM1, EDEM2, EDEM3, EDF1, EDN1, EDN2, EDN3, EDRF1,
EDRF1-DT, EEA1, EEF1A1, EEF1A1P23, EEF1A1P25, EEF1AKMT3, EEF1B2, EEF1D, EEF1E1, EEF1G, EEF2, EEF2K, EEF2KMT, EEFSEC, EEIG2, EEPD1, EFCAB11, EFCAB13, EFCAB14, EFCAB3, EFCAB6, EFCAB6-DT, EFCAB7, EFEMP2, EFHB,
EFHC1, EFHD1, EFL1, EFNA1, EFNA3, EFNA4, EFNA4-EFNA3, EFNB1, EFNB2, EFR3A, EFR3B, EFTUD2, EGF, EGFL7, EGFLAM, EGFR, EGILA, EGLN1, EGLN2, EGLN3, EGOT, EGR2, EGR3, EHBP1, EHBP1-AS1,
EHBP1L1, EHD1, EHD2, EHD4-AS1, EHF, EHHADH, EHMT1, EI24, EID3, EIF1, EIF1AD, EIF1AX, EIF1AY, EIF1B, EIF2A, EIF2AK2, EIF2AK3, EIF2AK3-DT, EIF2AK4, EIF2B1, EIF2B2, EIF2B3, EIF2B4, EIF2B5, EIF2D,
EIF2S1, EIF2S2, EIF2S3, EIF3B, EIF3D, EIF3E, EIF3EP2, EIF3F, EIF3G, EIF3H, EIF3J, EIF3J-DT, EIF3K, EIF3L, EIF3M, EIF4A1, EIF4A2, EIF4A2P5, EIF4A3, EIF4B, EIF4E2, EIF4EBP3, EIF4ENIF1, EIF4G1, EIF4G2,
EIF4G3, EIF4H, EIF5, EIF5A, EIF5A2, EIF5B, EIF6, EIPR1, ELAC1, ELAC2, ELANE, ELAPOR1, ELAVL2, ELAVL3, ELAVL4, ELAVL4-AS1, ELF1, ELF2, ELF3, ELFN1-AS1, ELK3, ELK4, ELL, ELL2, ELL3,
ELMO2, ELMO2P1, ELMOD1, ELMOD2, ELMOD3, ELOA, ELOA-AS1, ELOB, ELOBP3, ELOC, ELOF1, ELOVL1, ELOVL3, ELOVL5, ELOVL6, ELOVL7, ELP1, ELP2, ELP3, ELP4, ELP5, ELP6, EMB, EMBP1, EMC1,
EMC1-AS1, EMC2, EMC3, EMC4, EMC6, EMC7, EMC8, EMC9, EMCN, EMD, EME1, EME2, EMG1, EMG1-1, EMILIN2, EML1, EML2, EML3, EML6, EMP1, EMP2, EMP3, EMSY, EMSY-DT, EMX1,
EN1, ENAH, ENAM, ENC1, ENDOD1, ENDOG, ENDOV, ENGASE, ENKD1, ENKUR, ENO1, ENO1-AS1, ENO2, ENO3, ENO4, ENOPH1, ENOSF1, ENPEP, ENPP1, ENPP3, ENPP4, ENPP5, ENPP7P8, ENSG00000004866, ENSG00000064489,
ENSG00000100101, ENSG00000105793, ENSG00000106540, ENSG00000108516, ENSG00000111780, ENSG00000111850, ENSG00000115239, ENSG00000116957, ENSG00000118903, ENSG00000119812, ENSG00000120341, ENSG00000120709, ENSG00000124224, ENSG00000124593, ENSG00000130703, ENSG00000132204, ENSG00000133808, ENSG00000133961, ENSG00000137843, ENSG00000139323, ENSG00000140650, ENSG00000142539, ENSG00000144455, ENSG00000144785, ENSG00000145075,
ENSG00000145391, ENSG00000145979, ENSG00000146147, ENSG00000146521, ENSG00000148362, ENSG00000149443, ENSG00000149557, ENSG00000150526, ENSG00000151067, ENSG00000151327, ENSG00000151611, ENSG00000152926, ENSG00000154874, ENSG00000156273, ENSG00000158169, ENSG00000158747, ENSG00000159216, ENSG00000159239, ENSG00000163602, ENSG00000164053, ENSG00000164393, ENSG00000166104, ENSG00000166848, ENSG00000167774, ENSG00000167807,
ENSG00000168852, ENSG00000169075, ENSG00000169084, ENSG00000169093, ENSG00000170919, ENSG00000171570, ENSG00000171714, ENSG00000174495, ENSG00000174680, ENSG00000174840, ENSG00000175170, ENSG00000176124, ENSG00000176659, ENSG00000176700, ENSG00000176912, ENSG00000176933, ENSG00000177337, ENSG00000177418, ENSG00000177447, ENSG00000177803, ENSG00000177822, ENSG00000178082, ENSG00000178636, ENSG00000178882, ENSG00000179362,
ENSG00000179420, ENSG00000180019, ENSG00000180071, ENSG00000180221, ENSG00000180385, ENSG00000181135, ENSG00000181222, ENSG00000182057, ENSG00000182621, ENSG00000182921, ENSG00000183308, ENSG00000183514, ENSG00000183674, ENSG00000184012, ENSG00000184220, ENSG00000184414, ENSG00000185041, ENSG00000185168, ENSG00000186184, ENSG00000186301, ENSG00000186369, ENSG00000186448, ENSG00000186493, ENSG00000186854, ENSG00000187534,
ENSG00000188185, ENSG00000188280, ENSG00000188365, ENSG00000188828, ENSG00000188831, ENSG00000188850, ENSG00000188985, ENSG00000189423, ENSG00000196096, ENSG00000196295, ENSG00000196433, ENSG00000196605, ENSG00000196656, ENSG00000197099, ENSG00000197182, ENSG00000197536, ENSG00000197912, ENSG00000197943, ENSG00000198106, ENSG00000198211, ENSG00000198277, ENSG00000198788, ENSG00000198948, ENSG00000200084, ENSG00000200304,
ENSG00000201533, ENSG00000203321, ENSG00000203395, ENSG00000203441, ENSG00000203497, ENSG00000203546, ENSG00000203647, ENSG00000203706, ENSG00000203709, ENSG00000203761, ENSG00000203804, ENSG00000204055, ENSG00000204060, ENSG00000204352, ENSG00000204399, ENSG00000204422, ENSG00000204685, ENSG00000204709, ENSG00000204860, ENSG00000204904, ENSG00000205105, ENSG00000205464, ENSG00000205534, ENSG00000205622, ENSG00000205682,
ENSG00000205716, ENSG00000205794, ENSG00000206120, ENSG00000206145, ENSG00000206417, ENSG00000206828, ENSG00000207922, ENSG00000212127, ENSG00000212528, ENSG00000212978, ENSG00000213025, ENSG00000213036, ENSG00000213082, ENSG00000213157, ENSG00000213160, ENSG00000213184, ENSG00000213212, ENSG00000213297, ENSG00000213376, ENSG00000213498, ENSG00000213549, ENSG00000213574, ENSG00000213594, ENSG00000213601, ENSG00000213701,
ENSG00000213707, ENSG00000213839, ENSG00000213904, ENSG00000213981, ENSG00000214145, ENSG00000214189, ENSG00000214289, ENSG00000214298, ENSG00000214301, ENSG00000214369, ENSG00000214405, ENSG00000214546, ENSG00000214584, ENSG00000214759, ENSG00000214772, ENSG00000214796, ENSG00000214807, ENSG00000214826, ENSG00000214900, ENSG00000214999, ENSG00000215049, ENSG00000215067, ENSG00000215086, ENSG00000215146, ENSG00000215154,
ENSG00000215158, ENSG00000215237, ENSG00000215296, ENSG00000215380, ENSG00000215452, ENSG00000215464, ENSG00000215483, ENSG00000215838, ENSG00000215878, ENSG00000216378, ENSG00000216624, ENSG00000216775, ENSG00000216906, ENSG00000217041, ENSG00000217094, ENSG00000217159, ENSG00000217372, ENSG00000217416, ENSG00000217776, ENSG00000217862, ENSG00000218048, ENSG00000218586, ENSG00000218617, ENSG00000218672, ENSG00000218676,
ENSG00000218976, ENSG00000219159, ENSG00000219302, ENSG00000219314, ENSG00000219329, ENSG00000219375, ENSG00000219993, ENSG00000220347, ENSG00000220378, ENSG00000220748, ENSG00000220804, ENSG00000221031, ENSG00000221406, ENSG00000221562, ENSG00000221990, ENSG00000222604, ENSG00000223006, ENSG00000223039, ENSG00000223396, ENSG00000223458, ENSG00000223473, ENSG00000223475, ENSG00000223478, ENSG00000223508, ENSG00000223575,
ENSG00000223586, ENSG00000223615, ENSG00000223625, ENSG00000223635, ENSG00000223653, ENSG00000223734, ENSG00000223745, ENSG00000223797, ENSG00000223813, ENSG00000223869, ENSG00000224032, ENSG00000224063, ENSG00000224066, ENSG00000224078, ENSG00000224086, ENSG00000224093, ENSG00000224136, ENSG00000224149, ENSG00000224157, ENSG00000224167, ENSG00000224291, ENSG00000224311, ENSG00000224321, ENSG00000224322, ENSG00000224358,
ENSG00000224407, ENSG00000224418, ENSG00000224441, ENSG00000224467, ENSG00000224505, ENSG00000224579, ENSG00000224614, ENSG00000224616, ENSG00000224647, ENSG00000224666, ENSG00000224680, ENSG00000224685, ENSG00000224727, ENSG00000224776, ENSG00000224795, ENSG00000224815, ENSG00000224820, ENSG00000224825, ENSG00000224897, ENSG00000224928, ENSG00000225039, ENSG00000225046, ENSG00000225118, ENSG00000225169, ENSG00000225173,
ENSG00000225193, ENSG00000225205, ENSG00000225259, ENSG00000225264, ENSG00000225297, ENSG00000225302, ENSG00000225329, ENSG00000225385, ENSG00000225427, ENSG00000225442, ENSG00000225507, ENSG00000225511, ENSG00000225513, ENSG00000225530, ENSG00000225613, ENSG00000225675, ENSG00000225712, ENSG00000225727, ENSG00000225745, ENSG00000225746, ENSG00000225760, ENSG00000225906, ENSG00000225940, ENSG00000225969, ENSG00000225975,
ENSG00000225979, ENSG00000226024, ENSG00000226048, ENSG00000226133, ENSG00000226200, ENSG00000226212, ENSG00000226239, ENSG00000226240, ENSG00000226314, ENSG00000226330, ENSG00000226355, ENSG00000226386, ENSG00000226412, ENSG00000226419, ENSG00000226435, ENSG00000226441, ENSG00000226465, ENSG00000226486, ENSG00000226536, ENSG00000226580, ENSG00000226652, ENSG00000226659, ENSG00000226747, ENSG00000226767, ENSG00000226781,
ENSG00000226790, ENSG00000226803, ENSG00000226819, ENSG00000226853, ENSG00000226856, ENSG00000226859, ENSG00000226864, ENSG00000226886, ENSG00000226900, ENSG00000226912, ENSG00000226942, ENSG00000226965, ENSG00000227028, ENSG00000227036, ENSG00000227038, ENSG00000227054, ENSG00000227097, ENSG00000227110, ENSG00000227141, ENSG00000227175, ENSG00000227177, ENSG00000227257, ENSG00000227262, ENSG00000227307, ENSG00000227371,
ENSG00000227398, ENSG00000227454, ENSG00000227487, ENSG00000227492, ENSG00000227509, ENSG00000227532, ENSG00000227540, ENSG00000227543, ENSG00000227589, ENSG00000227590, ENSG00000227615, ENSG00000227634, ENSG00000227653, ENSG00000227671, ENSG00000227682, ENSG00000227702, ENSG00000227706, ENSG00000227790, ENSG00000227803, ENSG00000227854, ENSG00000227934, ENSG00000227959, ENSG00000228015, ENSG00000228027, ENSG00000228043,
ENSG00000228044, ENSG00000228045, ENSG00000228056, ENSG00000228065, ENSG00000228144, ENSG00000228161, ENSG00000228175, ENSG00000228236, ENSG00000228262, ENSG00000228265, ENSG00000228274, ENSG00000228288, ENSG00000228289, ENSG00000228293, ENSG00000228318, ENSG00000228323, ENSG00000228340, ENSG00000228393, ENSG00000228432, ENSG00000228437, ENSG00000228453, ENSG00000228481, ENSG00000228507, ENSG00000228589, ENSG00000228624,
ENSG00000228643, ENSG00000228663, ENSG00000228702, ENSG00000228737, ENSG00000228791, ENSG00000228801, ENSG00000228839, ENSG00000228903, ENSG00000228917, ENSG00000228918, ENSG00000228953, ENSG00000229016, ENSG00000229090, ENSG00000229127, ENSG00000229140, ENSG00000229143, ENSG00000229155, ENSG00000229167, ENSG00000229291, ENSG00000229325, ENSG00000229334, ENSG00000229385, ENSG00000229386, ENSG00000229388, ENSG00000229407,
ENSG00000229473, ENSG00000229486, ENSG00000229497, ENSG00000229498, ENSG00000229539, ENSG00000229582, ENSG00000229590, ENSG00000229609, ENSG00000229612, ENSG00000229666, ENSG00000229715, ENSG00000229716, ENSG00000229723, ENSG00000229766, ENSG00000229792, ENSG00000229836, ENSG00000229840, ENSG00000229862, ENSG00000229931, ENSG00000229970, ENSG00000229989, ENSG00000230021, ENSG00000230046, ENSG00000230091, ENSG00000230124,
ENSG00000230138, ENSG00000230185, ENSG00000230201, ENSG00000230212, ENSG00000230237, ENSG00000230295, ENSG00000230323, ENSG00000230427, ENSG00000230530, ENSG00000230555, ENSG00000230570, ENSG00000230612, ENSG00000230617, ENSG00000230641, ENSG00000230647, ENSG00000230710, ENSG00000230731, ENSG00000230739, ENSG00000230832, ENSG00000230834, ENSG00000230866, ENSG00000230910, ENSG00000230918, ENSG00000230980, ENSG00000230990,
ENSG00000231004, ENSG00000231154, ENSG00000231160, ENSG00000231170, ENSG00000231188, ENSG00000231196, ENSG00000231210, ENSG00000231228, ENSG00000231294, ENSG00000231304, ENSG00000231310, ENSG00000231345, ENSG00000231369, ENSG00000231409, ENSG00000231424, ENSG00000231441, ENSG00000231461, ENSG00000231516, ENSG00000231622, ENSG00000231643, ENSG00000231648, ENSG00000231650, ENSG00000231703, ENSG00000231711, ENSG00000231747,
ENSG00000231762, ENSG00000231764, ENSG00000231793, ENSG00000231802, ENSG00000231840, ENSG00000231856, ENSG00000231909, ENSG00000231920, ENSG00000231991, ENSG00000232022, ENSG00000232065, ENSG00000232073, ENSG00000232096, ENSG00000232098, ENSG00000232185, ENSG00000232202, ENSG00000232298, ENSG00000232305, ENSG00000232342, ENSG00000232362, ENSG00000232445, ENSG00000232467, ENSG00000232474, ENSG00000232480, ENSG00000232498,
ENSG00000232504, ENSG00000232518, ENSG00000232608, ENSG00000232624, ENSG00000232663, ENSG00000232789, ENSG00000232874, ENSG00000232903, ENSG00000232912, ENSG00000232951, ENSG00000233040, ENSG00000233081, ENSG00000233108, ENSG00000233190, ENSG00000233203, ENSG00000233236, ENSG00000233246, ENSG00000233255, ENSG00000233299, ENSG00000233352, ENSG00000233367, ENSG00000233387, ENSG00000233396, ENSG00000233405, ENSG00000233460,
ENSG00000233483, ENSG00000233487, ENSG00000233492, ENSG00000233509, ENSG00000233528, ENSG00000233529, ENSG00000233639, ENSG00000233661, ENSG00000233664, ENSG00000233672, ENSG00000233723, ENSG00000233730, ENSG00000233797, ENSG00000233806, ENSG00000233825, ENSG00000233850, ENSG00000234026, ENSG00000234076, ENSG00000234117, ENSG00000234233, ENSG00000234261, ENSG00000234265, ENSG00000234281, ENSG00000234336, ENSG00000234350,
ENSG00000234354, ENSG00000234356, ENSG00000234509, ENSG00000234567, ENSG00000234604, ENSG00000234629, ENSG00000234636, ENSG00000234678, ENSG00000234685, ENSG00000234690, ENSG00000234721, ENSG00000234773, ENSG00000234775, ENSG00000234800, ENSG00000234816, ENSG00000235008, ENSG00000235009, ENSG00000235032, ENSG00000235042, ENSG00000235050, ENSG00000235058, ENSG00000235083, ENSG00000235084, ENSG00000235108, ENSG00000235159,
ENSG00000235189, ENSG00000235214, ENSG00000235278, ENSG00000235308, ENSG00000235319, ENSG00000235354, ENSG00000235371, ENSG00000235382, ENSG00000235420, ENSG00000235491, ENSG00000235494, ENSG00000235501, ENSG00000235532, ENSG00000235537, ENSG00000235586, ENSG00000235645, ENSG00000235669, ENSG00000235689, ENSG00000235734, ENSG00000235743, ENSG00000235785, ENSG00000235813, ENSG00000235829, ENSG00000235871, ENSG00000235910,
ENSG00000235924, ENSG00000235930, ENSG00000235944, ENSG00000235945, ENSG00000235967, ENSG00000235988, ENSG00000235994, ENSG00000236005, ENSG00000236008, ENSG00000236018, ENSG00000236021, ENSG00000236053, ENSG00000236094, ENSG00000236153, ENSG00000236164, ENSG00000236172, ENSG00000236199, ENSG00000236200, ENSG00000236248, ENSG00000236255, ENSG00000236269, ENSG00000236327, ENSG00000236343, ENSG00000236352, ENSG00000236378,
ENSG00000236407, ENSG00000236480, ENSG00000236514, ENSG00000236519, ENSG00000236617, ENSG00000236643, ENSG00000236751, ENSG00000236770, ENSG00000236790, ENSG00000236807, ENSG00000236827, ENSG00000236877, ENSG00000236888, ENSG00000236894, ENSG00000236939, ENSG00000236972, ENSG00000237004, ENSG00000237021, ENSG00000237054, ENSG00000237074, ENSG00000237126, ENSG00000237139, ENSG00000237193, ENSG00000237212, ENSG00000237263,
ENSG00000237276, ENSG00000237285, ENSG00000237298, ENSG00000237301, ENSG00000237319, ENSG00000237352, ENSG00000237363, ENSG00000237380, ENSG00000237490, ENSG00000237499, ENSG00000237525, ENSG00000237528, ENSG00000237601, ENSG00000237609, ENSG00000237620, ENSG00000237643, ENSG00000237701, ENSG00000237705, ENSG00000237722, ENSG00000237753, ENSG00000237786, ENSG00000237797, ENSG00000237854, ENSG00000237879, ENSG00000237923,
ENSG00000237945, ENSG00000237947, ENSG00000237980, ENSG00000237990, ENSG00000238018, ENSG00000238041, ENSG00000238045, ENSG00000238048, ENSG00000238061, ENSG00000238065, ENSG00000238077, ENSG00000238123, ENSG00000238132, ENSG00000238150, ENSG00000238164, ENSG00000238178, ENSG00000238189, ENSG00000238221, ENSG00000238279, ENSG00000238290, ENSG00000238755, ENSG00000239293, ENSG00000239408, ENSG00000239445, ENSG00000239453,
ENSG00000239500, ENSG00000239523, ENSG00000239544, ENSG00000239659, ENSG00000239941, ENSG00000239969, ENSG00000239995, ENSG00000240006, ENSG00000240063, ENSG00000240416, ENSG00000240429, ENSG00000240790, ENSG00000240875, ENSG00000240992, ENSG00000241146, ENSG00000241383, ENSG00000241411, ENSG00000241573, ENSG00000241690, ENSG00000241754, ENSG00000241767, ENSG00000241907, ENSG00000241932, ENSG00000241990, ENSG00000241991,
ENSG00000241993, ENSG00000242073, ENSG00000242136, ENSG00000242147, ENSG00000242151, ENSG00000242154, ENSG00000242180, ENSG00000242242, ENSG00000242314, ENSG00000242337, ENSG00000242488, ENSG00000242598, ENSG00000242759, ENSG00000242770, ENSG00000242797, ENSG00000242816, ENSG00000242850, ENSG00000243024, ENSG00000243193, ENSG00000243276, ENSG00000243295, ENSG00000243440, ENSG00000243479, ENSG00000243498, ENSG00000243686,
ENSG00000243694, ENSG00000243766, ENSG00000243802, ENSG00000244036, ENSG00000244153, ENSG00000244211, ENSG00000244213, ENSG00000244239, ENSG00000244265, ENSG00000244286, ENSG00000244382, ENSG00000244513, ENSG00000244560, ENSG00000244573, ENSG00000244619, ENSG00000244627, ENSG00000244649, ENSG00000244652, ENSG00000244676, ENSG00000244879, ENSG00000245059, ENSG00000245281, ENSG00000245322, ENSG00000245330, ENSG00000245526

Factor: GATA6 (GATA binding protein 6)
